# hsa circ 0043256

Organism: Homo sapiens
Source: miEAA, NPInter mature

microRNAs (1):
hsa-miR-1252-5p
